Organism: Danio rerio
Source: Gene Ontology annotations
Aspect: biological process
Evidence codes: ISS sequence or structural similarity

Genes annotated directly (1):
- cdadc1 (cytidine and dCMP deaminase domain containing 1): involved in, ISS

GO term: protein homotrimerization
The formation of a protein homotrimer, a macromolecular structure consisting of three noncovalently associated identical subunits.
Identifier: GO:0070207
Synonyms: protein homotrimer assembly; protein homotrimer biosynthesis; protein homotrimer biosynthetic process; protein homotrimer formation
Parent terms: is a protein homooligomerization; is a protein trimerization
